# Rothmund Thomson syndrome

Organism: Homo sapiens
Source: Enrichr library Rare Diseases GeneRIF Gene Lists
Set type: genes associated with a disease
Resource: https://www.ncbi.nlm.nih.gov/gene/about-generif

Genes (19):
- BLM (BLM RecQ like helicase)
- C1QC (complement C1q C chain)
- EP300 (EP300 lysine acetyltransferase)
- FAM111B (FAM111 trypsin like peptidase B)
- FERMT1 (FERM domain containing kindlin 1)
- MAPK1 (mitogen-activated protein kinase 1)
- MCM10 (minichromosome maintenance 10 replication initiation factor)
- MCM2 (minichromosome maintenance complex component 2)
- MCM7 (minichromosome maintenance complex component 7)
- PARP1 (poly(ADP-ribose) polymerase 1)
- POLG (DNA polymerase gamma, catalytic subunit)
- RECQL (RecQ like helicase)
- RECQL4 (RecQ like helicase 4)
- RECQL5 (RecQ like helicase 5)
- TP53 (tumor protein p53)
- USB1 (U6 snRNA biogenesis phosphodiesterase 1)
- WRN (WRN RecQ like helicase)
- XRCC5 (X-ray repair cross complementing 5)
- XRCC6 (X-ray repair cross complementing 6)
